GO term: endonucleolytic cleavage to generate mature 5'-end of SSU-rRNA from (SSU-rRNA, 5.8S rRNA, LSU-rRNA)
Species: Gallus gallus
Database: Gene Ontology annotations
Description: Endonucleolytic cleavage between the 5'-External Transcribed Spacer (5'-ETS) and the 5' end of the SSU-rRNA of a tricistronic rRNA transcript that contains the Small Subunit (SSU) rRNA, the 5.8S rRNA, and the Large Subunit (LSU) rRNA in that order from 5' to 3' along the primary transcript, to produce the mature end of the SSU-rRNA.
Identifier: GO:0000472
Parent terms: is a endonucleolytic cleavage of tricistronic rRNA transcript (SSU-rRNA, 5.8S rRNA, LSU-rRNA); is a rRNA 5'-end processing; part of maturation of SSU-rRNA from tricistronic rRNA transcript (SSU-rRNA, 5.8S rRNA, LSU-rRNA)
Aspect: biological process
Evidence codes: IBA biological aspect of ancestor

Genes annotated directly (3):
- FCF1 (FCF1 rRNA-processing protein): involved in, IBA
- NOC4L (nucleolar complex associated 4 homolog): involved in, IBA
- TBL3 (transducin beta like 3): involved in, IBA
